# positive regulation of protein neddylation (GO:2000436)

Organism: Mus musculus
Source: miEAA, GO Annotations indirect mature

microRNAs (15):
mmu-miR-26a-5p, mmu-miR-301b-3p, mmu-miR-3065-5p, mmu-miR-3069-5p, mmu-miR-3089-5p, mmu-miR-362-5p, mmu-miR-3964, mmu-miR-466i-3p, mmu-miR-484, mmu-miR-5101, mmu-miR-5134-5p, mmu-miR-543-3p, mmu-miR-544-3p, mmu-miR-743a-3p, mmu-miR-743b-3p
